Transcription factor: DBX2 (developing brain homeobox 2)
Species: Homo sapiens
Database: ChEA3 tissue library, adipose
Content: genes co-expressed with the factor in samples of this tissue

Co-expressed genes (300):
MYZAP, NPY5R, C1orf115, VTI1B, GLYAT, ECM2, BHMT2, SBDS, HNMT, ITM2A, NPY1R, VLDLR, PCOLCE2, MGST1, MT-CO1, PYGL, GPC3, LEP, REEP5, NMNAT3, UGP2, MBD2, PLPP1, CRYAB, TMEM37,
CALM1, SLC66A3, PPCS, FAM107B, ARLN, OXCT1, ALAD, RP11-116B13.1, ZNF541, NDRG2, ITGB1BP1, LPAR6, GNG11, CD164, BCL2L2, PALMD, TMEM254, XPA, RABL3, CREBL2, ZNF204P, CAT, CES1, MT-CO3, ANKRD46,
EIF4E3, EPHX2, ALDH2, GGTA1P, MARK1, SLC24A3, ELMOD3, LYRM9, ARHGAP42, S100B, CAV1, EMC2, MT-ND1, MMD, HSPA12A, PMEPA1, BCAP29, ECSCR, HSPB2, TM4SF18, CALB2, PLAAT3, QDPR, ANAPC16, POLR3GL,
SETD3, AP000445.1, RHOQ, TNFSF10, IGIP, IDNK, ENPP4, FEZ2, DMTN, FAH, LMBRD1, CRTAP, GPR34, TMEM218, CHMP3, LPGAT1, CSTA, SNN, HEPN1, SLC25A16, UBA2, MYCT1, MT-ND4, RP11-941H19.2, CLIC2,
ANXA1, GDF10, MEOX2, MYOM1, SELENOP, CREG1, VPS29, FMOD, EPDR1, EMCN, MSTO1, RMDN1, DHFR, ENPP3, CCDC178, ZNF706, NSMCE4A, PLPBP, MT-CYB, RAB6B, DDHD2, PHF10, RAB9A, FBXL5, PPP6C,
FBXW4, FCER1A, GIMAP6, RP5-1052I5.2, MFNG, ATPSCKMT, M1AP, FOXO4, CHURC1, ADAM22, AKAP7, LGALS8, SNX5, RP11-54D18.2, LDHB, GNG2, SELENBP1, TSPAN12, NEIL2, RNF141, CYYR1, ASAH1, PPA1, RHOXF1, KL,
APLNR, NDFIP1, CAP2, KAT2B, MT-ND3, MT-ND2, AIFM2, TNMD, DIPK1A, ECRG4, IDH3A, VIP, WBP4, OSGIN2, GIMAP8, BTBD6, FAIM, AKR1C3, PTGES3P2, HMGB3P10, TNIP1, INPP5K, CLEC14A, CD200, PON2,
CPNE2, MCAM, RTN3, AKIRIN2, CCDC28A, AMOT, TPRG1, MKKS, MT-ND6, KLHL31, SUB1, METTL5, RASSF3, ANXA7, GPR160, MT-ATP6, MOAP1, PARL, EFNA1, ZFAND6, P2RY14, SAP18, NHLRC3, ADGRL4, YAP1,
BTC, AIDA, GKAP1, MAOB, PTGER3, CDRT4, DHRS12, ZBTB14, HMCES, CCDC69, RBM17, HMGN3, GTF3A, ADK, CAV2, ALDH5A1, SLC46A3, PJA1, NIPSNAP2, SGCB, RNF130, CCDC121, THAP12, TMEM50B, ICAM2,
MTURN, MTIF3, COMMD7, LMO2, GIMAP7, SKP1, GIPC2, RFTN1, OSBPL1A, GLOD4, SLC15A5, COX4I2, RNF14, MOCS2, KBTBD3, H2AZ2, BLVRA, GNAI1, C1GALT1C1L, SNX3, SOWAHA, CA4, CTA-242H14.1, AIG1, MGST2,
SORBS1, BCAP31, RRAGD, STX8, ASPH, HMGB1, APBB1IP, KLHL5, C20orf202, DNAJC8, FN3KRP, TMEM126B, EBAG9, NIPSNAP3B, CERT1, SUCNR1, CD1C, MAP2K1, SUCLG1, LRRC70, NQO1, CMPK1, CLU, TPRG1L, RP11-673C5.1,
ETFRF1, RP11-693N9.2, TK2, IL33, AIF1L, SPATA9, PGRMC2, SVBP, CHRDL1, BANK1, ANKDD1A, TSPAN15, PGCKA1, AKR1C2, CNOT8, FRG1, CD46, NDUFA5, NMT2, CCDC107, SYPL1, NMRK1, TMEM273, HBP1, PPP2CB
